abnormality of circulating hormone level
Homo sapiens, Harmonizome dataset GWASdb SNP-Phenotype Associations

An abnormal concentration of a hormone in the blood. (Human Phenotype Ontology, HP_0003117)

Link: http://jjwanglab.org/gwasdb/gwasdb2/gwasdb2/go_trait/HP:0003117
Set type: phenotype
Association: gene-phenotype associations by manual GWAS curation
Measurement: genetic association by data aggregation from genome-wide association and other genetic association studies

Genes (118):
G6PC2, MTNR1B, HLA-C, LCN12, TRIM31, C8G, FBXW5, GCKR, LCNL1, PTGDS, ABCA2, HLA-B, REEP3, LINC02908, SH2B3, NPDC1, ENTPD2, ADCY5, SLC30A8, MADD, CRY2, FADS1, GLIS3, SLC2A2, TCF7L2,
COBLL1, TRAF2, ABCB11, MRPL33, ARAP1, LEPR, DPYSL5, GCK, CREB5, YKT6, PCDH9, LEPROT, IGF1, PDGFC, ZMAT4, TRAPPC9, GRB10, SUGCT, PEPD, CFAP44, PPARG, SYN2, RREB1, NOSTRIN, NR3C2,
SORL1, AKAP6, IGF2BP2, SPAG16, CTNNA2, TMEFF2, SULF1, TNNI3, CDC5L, ADCY2, MTMR10, DDC, LOC728755, KDM2B, CLSTN2, FOXN3, ASIC2, MGST3, TENM4, CTNNA3, TNS4, DGKB, PLXNA2, ARHGEF7, MAGI3,
PTCHD3, PRDM5, MOXD1, DNAH8, SNX29, ALCAM, FKBP5, FAN1, STON2, CSE1L, SLC35F2, LSM14A, TMED7-TICAM2, PPP2R2C, CNTNAP2, PRKCA, TMEM209, ARFGEF2, SH3RF2, BBOX1, PRR16, PDE6C, ZNF343, LARGE1, TSHZ1,
ARHGAP24, LTBP1, TMEM135, ENPP6, FLVCR1, PHF21B, NRG1, TLK1, KCNMA1, ANTXR1, SLC13A1, STXBP4, PVT1, ESRRG, DYNC2LI1, ROBO2, MCUB, ALK
